CFTR (CF transmembrane conductance regulator)
Homo sapiens, TransmiR v3, literature

Activated microRNAs (1):
- hsa-mir-193b: PMID 22797075
